Organism: Homo sapiens
Source: TFLink, small- and large-scale evidence (part 4 of 4)

Targets, continued:
SLC27A6, SLC29A1, SLC29A2, SLC29A3, SLC2A1, SLC2A10, SLC2A13, SLC2A14, SLC2A2, SLC2A3, SLC2A4, SLC2A4RG, SLC2A8, SLC2A9, SLC30A1, SLC30A10, SLC30A3, SLC30A4, SLC30A5, SLC30A6, SLC30A7, SLC30A9, SLC31A1, SLC31A2, SLC33A1,
SLC33A2, SLC34A1, SLC34A2, SLC34A3, SLC35A1, SLC35A2, SLC35A3, SLC35A4, SLC35A5, SLC35B2, SLC35B3, SLC35C1, SLC35D1, SLC35D2, SLC35D4, SLC35E1, SLC35E3, SLC35E4, SLC35F1, SLC35F5, SLC35F6, SLC35G1, SLC35G6, SLC35H1, SLC36A4,
SLC37A3, SLC38A1, SLC38A10, SLC38A11, SLC38A12, SLC38A2, SLC38A3, SLC38A5, SLC38A6, SLC38A8, SLC38A9, SLC39A10, SLC39A11, SLC39A13, SLC39A14, SLC39A3, SLC39A4, SLC39A5, SLC39A6, SLC39A7, SLC39A8, SLC39A9, SLC3A2, SLC40A1, SLC41A1,
SLC41A3, SLC43A1, SLC43A2, SLC43A3, SLC44A1, SLC44A2, SLC45A3, SLC45A4, SLC46A1, SLC46A2, SLC47A1, SLC47A2, SLC48A1, SLC49A3, SLC49A4, SLC4A1AP, SLC4A2, SLC4A7, SLC4A8, SLC50A1, SLC51B, SLC52A2, SLC5A11, SLC5A3, SLC5A6,
SLC5A9, SLC60A2, SLC61A1, SLC66A1, SLC66A2, SLC66A3, SLC67A1, SLC67A2, SLC68A1, SLC6A11, SLC6A12, SLC6A14, SLC6A15, SLC6A19, SLC6A4, SLC6A6, SLC6A8, SLC6A9, SLC71A1, SLC71A2, SLC75A1, SLC7A1, SLC7A11, SLC7A2, SLC7A5,
SLC7A6, SLC7A6OS, SLC7A7, SLC8A2, SLC8B1, SLC9A1, SLC9A5, SLC9A6, SLC9A8, SLC9B1, SLC9B2, SLC9D1, SLCO1B3, SLCO2A1, SLCO4A1, SLF1, SLF2, SLIRP, SLIT2, SLK, SLMAP, SLPI, SLTM, SLU7, SLX4,
SLX4IP, SLX9, SMAD1, SMAD2, SMAD3, SMAD4, SMAD5, SMAD6, SMAD7, SMAGP, SMAP1, SMARCA1, SMARCA2, SMARCA5, SMARCAD1, SMARCAL1, SMARCB1, SMARCC1, SMARCC2, SMARCD1, SMARCD2, SMARCD3, SMARCE1, SMC1A, SMC2,
SMC3, SMC4, SMC5, SMC6, SMCHD1, SMCO1, SMCO4, SMCR8, SMDT1, SMG1, SMG5, SMG6, SMG7, SMG8, SMG9, SMIM1, SMIM10L1, SMIM12, SMIM13, SMIM14, SMIM15, SMIM20, SMIM24, SMIM26, SMIM28,
SMIM30, SMIM5, SMIM7, SMIM8, SMLR1, SMNDC1, SMO, SMOC1, SMOX, SMPD1, SMPD2, SMPD3, SMPD4, SMS, SMU1, SMUG1, SMURF1, SMURF2, SMYD2, SMYD3, SMYD4, SMYD5, SNAI1, SNAI3, SNAP23,
SNAP29, SNAP47, SNAPC2, SNAPC3, SNAPC4, SNAPC5, SNAPIN, SND1, SNF8, SNIP1, SNN, SNORC, SNPH, SNRK, SNRNP200, SNRNP25, SNRNP27, SNRNP40, SNRNP48, SNRNP70, SNRPA, SNRPA1, SNRPB, SNRPB2, SNRPC,
SNRPD1, SNRPD2, SNRPD3, SNRPE, SNRPF, SNRPG, SNRPN, SNTA1, SNTB1, SNTB2, SNU13, SNUPN, SNURF, SNX1, SNX10, SNX11, SNX12, SNX13, SNX14, SNX15, SNX17, SNX18, SNX19, SNX21, SNX22,
SNX24, SNX25, SNX27, SNX29, SNX3, SNX30, SNX33, SNX4, SNX5, SNX6, SNX7, SNX8, SNX9, SOAT1, SOAT2, SOBP, SOCS1, SOCS2, SOCS3, SOCS4, SOCS5, SOCS7, SOD1, SOD2, SOHLH2,
SON, SORBS1, SORBS2, SORBS3, SORCS2, SORD, SORL1, SORT1, SOS1, SOS2, SOWAHA, SOWAHB, SOWAHC, SOX12, SOX13, SOX18, SOX2, SOX5, SOX6, SOX7, SOX8, SOX9, SP1, SP140L, SP2,
SP3, SP4, SP5, SP7, SP8, SPA17, SPACA6, SPAG1, SPAG16, SPAG17, SPAG4, SPAG5, SPAG7, SPAG8, SPAG9, SPAST, SPATA1, SPATA17, SPATA2, SPATA20, SPATA24, SPATA2L, SPATA31G1, SPATA33, SPATA4,
SPATA6, SPATC1L, SPATS1, SPATS2, SPC24, SPC25, SPCS1, SPCS2, SPCS3, SPDEF, SPDL1, SPDYA, SPDYC, SPECC1L, SPEF2, SPEN, SPESP1, SPG11, SPG21, SPG7, SPHK1, SPHK2, SPI1, SPIB, SPICE1,
SPIDR, SPIN1, SPIN2B, SPIN3, SPINDOC, SPINK4, SPIRE2, SPMAP2L, SPMIP3, SPMIP4, SPMIP5, SPMIP6, SPMIP8, SPNS1, SPNS3, SPOCK2, SPON2, SPOP, SPOPL, SPOUT1, SPPL2A, SPPL2B, SPPL3, SPR, SPRED1,
SPRED2, SPRED3, SPRING, SPRR2A, SPRTN, SPRY1, SPRY2, SPRY4, SPRYD3, SPRYD4, SPRYD7, SPSB1, SPSB2, SPSB3, SPTA1, SPTAN1, SPTB, SPTBN1, SPTBN4, SPTBN5, SPTLC1, SPTLC2, SPTSSA, SPTY2D1, SPX,
SQLE, SQOR, SQSTM1, SRA1, SRARP, SRBD1, SRC, SRCAP, SRCIN1, SRD5A1, SRD5A3, SREBF1, SREBF2, SREK1, SREK1IP1, SRF, SRFBP1, SRGAP1, SRGAP2, SRGAP3, SRGN, SRI, SRM, SRP14, SRP19,
SRP54, SRP68, SRP72, SRP9, SRPK1, SRPRA, SRPRB, SRR, SRRD, SRRM1, SRRM2, SRRM3, SRRM5, SRRT, SRSF1, SRSF10, SRSF11, SRSF2, SRSF3, SRSF4, SRSF5, SRSF6, SRSF7, SRSF8, SRSF9,
SRXN1, SS18, SS18L1, SS18L2, SSB, SSBP1, SSBP2, SSBP3, SSBP4, SSC4D, SSH1, SSH2, SSH3, SSMEM1, SSNA1, SSR1, SSR2, SSR3, SSTR5, SSU72, SSX2IP, SSX5, ST13, ST18, ST20,
ST3GAL1, ST3GAL2, ST3GAL3, ST3GAL4, ST3GAL6, ST6GAL1, ST6GALNAC1, ST6GALNAC4, ST6GALNAC6, ST7, ST7L, ST8SIA1, ST8SIA6, STAB1, STAG1, STAG2, STAG3, STAM, STAM2, STAMBP, STAP2, STAR, STARD10, STARD3, STARD3NL,
STARD4, STARD5, STARD6, STARD7, STARD9, STAT1, STAT2, STAT3, STAT5B, STAT6, STATH, STAU1, STAU2, STC2, STEAP1, STEAP2, STEAP3, STIL, STIM1, STIM2, STIMATE, STIMATE-MUSTN1, STIP1, STK10, STK11,
STK11IP, STK16, STK17A, STK17B, STK26, STK3, STK32C, STK33, STK35, STK36, STK38, STK38L, STK4, STK40, STKLD1, STMN1, STMN3, STMP1, STN1, STOM, STOML1, STOML2, STON2, STOX1, STPG1,
STPG3, STRADA, STRADB, STRAP, STRBP, STRIP1, STRIP2, STRN, STRN3, STRN4, STS, STT3A, STT3B, STUB1, STX10, STX12, STX16, STX16-NPEPL1, STX17, STX18, STX1A, STX1B, STX2, STX3, STX4,
STX5, STX6, STX7, STX8, STXBP1, STXBP2, STXBP3, STXBP4, STXBP5, STXBP6, STYX, STYXL1, SUB1, SUCLG1, SUCLG2, SUCO, SUDS3, SUFU, SUGCT, SUGP1, SUGP2, SUGT1, SULT1A1, SULT1A2, SULT2A1,
SULT6B1, SUMF1, SUMF2, SUMO1, SUMO2, SUMO3, SUN1, SUN2, SUN5, SUOX, SUPT16H, SUPT20H, SUPT3H, SUPT4H1, SUPT5H, SUPT6H, SUPT7L, SUPV3L1, SURF1, SURF2, SURF4, SURF6, SUSD1, SUSD2, SUSD3,
SUSD4, SUSD6, SUV39H1, SUV39H2, SUZ12, SV2A, SVBP, SVIL, SVIP, SVOPL, SWI5, SWSAP1, SWT1, SYAP1, SYBU, SYCE2, SYCE3, SYCN, SYCP2, SYCP2L, SYDE1, SYDE2, SYF2, SYMPK, SYN3,
SYNCRIP, SYNE1, SYNE2, SYNE4, SYNGAP1, SYNGR1, SYNGR2, SYNGR4, SYNJ1, SYNJ2, SYNPO, SYNPO2, SYNRG, SYP, SYPL1, SYS1, SYS1-DBNDD2, SYT10, SYT11, SYT5, SYT8, SYTL1, SYTL2, SYVN1, SZRD1,
SZT2, TAB1, TAB2, TAB3, TACC1, TACC2, TACC3, TACO1, TADA1, TADA2B, TADA3, TAF1, TAF10, TAF11, TAF12, TAF13, TAF15, TAF1A, TAF1B, TAF1C, TAF1D, TAF2, TAF3, TAF4, TAF5,
TAF5L, TAF6L, TAF7, TAF8, TAF9, TAF9B, TAFA2, TAFAZZIN, TAGLN2, TAL1, TALDO1, TAMM41, TANC1, TANGO2, TANGO6, TANK, TAOK1, TAOK2, TAOK3, TAP1, TAP2, TAPBP, TAPBPL, TARBP1, TARBP2,
TARDBP, TARS1, TARS2, TARS3, TAS1R1, TAS2R14, TAS2R4, TASOR, TASOR2, TASP1, TATDN1, TATDN2, TATDN3, TAX1BP1, TAX1BP3, TBC1D10A, TBC1D10B, TBC1D10C, TBC1D12, TBC1D13, TBC1D14, TBC1D16, TBC1D17, TBC1D19, TBC1D2,
TBC1D20, TBC1D22A, TBC1D22B, TBC1D23, TBC1D24, TBC1D25, TBC1D2B, TBC1D31, TBC1D32, TBC1D4, TBC1D7, TBC1D8, TBC1D8B, TBC1D9, TBC1D9B, TBCA, TBCB, TBCC, TBCCD1, TBCD, TBCE, TBCEL, TBK1, TBKBP1, TBL1X,
TBL1XR1, TBL1Y, TBL2, TBL3, TBP, TBPL1, TBX1, TBX18, TBX2, TBX21, TBX3, TBX6, TBXA2R, TBXAS1, TCAF1, TCAIM, TCEA1, TCEA2, TCEA3, TCEAL8, TCEANC, TCEANC2, TCERG1, TCF12, TCF15,
TCF19, TCF25, TCF3, TCF4, TCF7, TCF7L2, TCFL5, TCHP, TCIM, TCIRG1, TCN1, TCP1, TCP11L2, TCTA, TCTN1, TCTN2, TDG, TDP1, TDP2, TDRD10, TDRD3, TDRD7, TDRKH, TDRP, TEAD1,
TEAD2, TEAD3, TEAD4, TEC, TECPR1, TECPR2, TECR, TEDC1, TEDC2, TEF, TEFM, TEKTIP1, TELO2, TEN1, TENT2, TENT4A, TENT4B, TENT5A, TEP1, TEPSIN, TERB2, TERF1, TERF2, TERF2IP, TERT,
TESC, TESK1, TESK2, TESMIN, TESPA1, TET1, TET3, TEX10, TEX14, TEX2, TEX22, TEX261, TEX264, TEX38, TEX52, TEX9, TF, TFAM, TFAP4, TFB1M, TFB2M, TFCP2, TFDP1, TFDP2, TFE3,
TFEB, TFEC, TFF3, TFG, TFIP11, TFPI, TFPT, TFR2, TFRC, TGDS, TGFA, TGFB1, TGFB2, TGFBI, TGFBR1, TGFBR2, TGFBR3, TGFBR3L, TGFBRAP1, TGIF1, TGIF2, TGIF2-RAB5IF, TGM2, TGOLN2, TGS1,
THADA, THAP1, THAP10, THAP11, THAP12, THAP2, THAP4, THAP5, THAP6, THAP7, THAP8, THAP9, THBS1, THBS3, THBS4, THEM4, THEM6, THNSL1, THOC1, THOC2, THOC5, THOC6, THOC7, THOP1, THPO,
THRAP3, THRB, THSD7A, THSD8, THTPA, THUMPD1, THUMPD2, THUMPD3, THYN1, TIA1, TIAL1, TICAM1, TICAM2, TICRR, TIFA, TIGAR, TIGD1, TIGD2, TIGD3, TIGD4, TIGD5, TIGD6, TIGD7, TIMCC, TIMELESS,
TIMM10, TIMM10B, TIMM13, TIMM17A, TIMM17B, TIMM21, TIMM22, TIMM23B, TIMM29, TIMM44, TIMM50, TIMM8B, TIMM9, TIMMDC1, TIMP1, TIMP2, TIMP3, TINAGL1, TINCR, TINF2, TIPARP, TIPE1, TIPIN, TIRAP, TJAP1,
TJP1, TJP2, TJP3, TK1, TK2, TKFC, TKT, TLCD1, TLCD2, TLCD3A, TLCD3B, TLCD4, TLCD4-RWDD3, TLE1, TLE2, TLE3, TLE5, TLE6, TLK2, TLL2, TLN1, TLN2, TLNRD1, TLR1, TLR5,
TLR6, TLX2, TM2D1, TM2D2, TM2D3, TM4SF1, TM4SF19, TM7SF2, TM7SF3, TM9SF1, TM9SF2, TM9SF3, TMA16, TMA7, TMBIM1, TMBIM4, TMBIM6, TMC1, TMC4, TMC6, TMC7, TMC8, TMCC1, TMCC2, TMCC3,
TMCO1, TMCO6, TMED1, TMED10, TMED2, TMED3, TMED4, TMED5, TMED7, TMED9, TMEFF1, TMEM101, TMEM102, TMEM106A, TMEM106B, TMEM11, TMEM114, TMEM116, TMEM117, TMEM120A, TMEM120B, TMEM121, TMEM123, TMEM126A, TMEM126B,
TMEM127, TMEM128, TMEM129, TMEM131, TMEM131L, TMEM132A, TMEM132B, TMEM134, TMEM135, TMEM138, TMEM140, TMEM141, TMEM143, TMEM145, TMEM147, TMEM14A, TMEM14B, TMEM14C, TMEM150A, TMEM150B, TMEM150C, TMEM154, TMEM158, TMEM160, TMEM161A,
TMEM161B, TMEM164, TMEM165, TMEM167A, TMEM167B, TMEM168, TMEM169, TMEM170B, TMEM175, TMEM177, TMEM179B, TMEM18, TMEM182, TMEM183A, TMEM184B, TMEM184C, TMEM185A, TMEM185B, TMEM186, TMEM187, TMEM192, TMEM198, TMEM200B, TMEM201, TMEM203,
TMEM205, TMEM208, TMEM209, TMEM212, TMEM214, TMEM216, TMEM217, TMEM218, TMEM220, TMEM221, TMEM222, TMEM223, TMEM230, TMEM232, TMEM233, TMEM234, TMEM237, TMEM238, TMEM239, TMEM242, TMEM243, TMEM245, TMEM247, TMEM248, TMEM25,
TMEM250, TMEM253, TMEM254, TMEM255A, TMEM255B, TMEM256, TMEM256-PLSCR3, TMEM258, TMEM259, TMEM263, TMEM267, TMEM268, TMEM278, TMEM33, TMEM35B, TMEM37, TMEM38A, TMEM38B, TMEM39A, TMEM39B, TMEM40, TMEM41A, TMEM41B, TMEM42, TMEM43,
TMEM44, TMEM45A, TMEM45B, TMEM50A, TMEM50B, TMEM51, TMEM52, TMEM53, TMEM59, TMEM59L, TMEM60, TMEM62, TMEM63A, TMEM63B, TMEM64, TMEM65, TMEM68, TMEM69, TMEM70, TMEM74, TMEM74B, TMEM79, TMEM80, TMEM82, TMEM87A,
TMEM87B, TMEM8B, TMEM9, TMEM91, TMEM94, TMEM97, TMEM9B, TMIGD3, TMOD3, TMPO, TMPPE, TMPRSS11F, TMPRSS6, TMSB10, TMSB4X, TMT1B, TMTC3, TMTC4, TMUB1, TMUB2, TMX1, TMX2, TMX3, TMX4, TNF,
TNFAIP2, TNFAIP3, TNFAIP6, TNFAIP8, TNFRSF10A, TNFRSF10B, TNFRSF10C, TNFRSF10D, TNFRSF11A, TNFRSF12A, TNFRSF19, TNFRSF1A, TNFRSF1B, TNFRSF21, TNFRSF6B, TNFSF12, TNFSF13, TNFSF13B, TNFSF14, TNFSF4, TNFSF9, TNIK, TNIP1, TNIP2, TNK1,
TNK2, TNKS, TNKS2, TNNC1, TNNC2, TNNI3, TNNT2, TNP2, TNPO1, TNPO2, TNPO3, TNRC18, TNRC6A, TNRC6B, TNRC6C, TNS1, TNS2, TOB1, TOB2, TOE1, TOGARAM1, TOLLIP, TOM1, TOM1L1, TOM1L2,
TOMM20, TOMM20L, TOMM22, TOMM34, TOMM40, TOMM40L, TOMM5, TOMM6, TOMM7, TOMM70, TONSL, TOP1, TOP1MT, TOP2A, TOP2B, TOP3A, TOP3B, TOP6BL, TOPBP1, TOPORS, TOR1A, TOR1AIP1, TOR1AIP2, TOR1B, TOR2A,
TOR3A, TOR4A, TOX3, TOX4, TP53, TP53BP1, TP53BP2, TP53I13, TP53I3, TP53INP1, TP53INP2, TP53RK, TP73, TPCN1, TPCN2, TPD52L2, TPGS1, TPGS2, TPI1, TPK1, TPM1, TPM2, TPM3, TPM4, TPMT,
TPP1, TPP2, TPPP3, TPR, TPRA1, TPRG1L, TPRKB, TPRN, TPST1, TPT1, TPX2, TRA2A, TRA2B, TRABD, TRADD, TRAF1, TRAF2, TRAF3, TRAF3IP2, TRAF4, TRAF6, TRAF7, TRAFD1, TRAIP, TRAJ22,
TRAJ23, TRAJ40, TRAK1, TRAK2, TRAM1, TRAM2, TRAP1, TRAPPC1, TRAPPC10, TRAPPC11, TRAPPC12, TRAPPC13, TRAPPC14, TRAPPC2, TRAPPC2B, TRAPPC2L, TRAPPC3, TRAPPC4, TRAPPC5, TRAPPC6A, TRAPPC6B, TRAPPC9, TRDMT1, TREH, TREM1,
TREML2, TREX1, TRIAP1, TRIB1, TRIB3, TRIM10, TRIM11, TRIM13, TRIM15, TRIM16, TRIM2, TRIM22, TRIM24, TRIM25, TRIM26, TRIM27, TRIM28, TRIM29, TRIM3, TRIM31, TRIM32, TRIM33, TRIM35, TRIM37, TRIM39,
TRIM4, TRIM44, TRIM45, TRIM46, TRIM47, TRIM52, TRIM56, TRIM58, TRIM6, TRIM6-TRIM34, TRIM62, TRIM63, TRIM65, TRIM66, TRIM67, TRIM69, TRIM71, TRIM74, TRIM8, TRIO, TRIP10, TRIP11, TRIP12, TRIP13, TRIP4,
TRIP6, TRIQK, TRIR, TRIT1, TRMO, TRMT1, TRMT10A, TRMT10B, TRMT10C, TRMT11, TRMT112, TRMT13, TRMT1L, TRMT2A, TRMT44, TRMT6, TRMT61A, TRMT61B, TRMU, TRNAU1AP, TRNP1, TRNT1, TRO, TROAP, TRPC1,
TRPC4, TRPC4AP, TRPM2, TRPM4, TRPM7, TRPS1, TRPT1, TRPV2, TRUB1, TRUB2, TSACC, TSC1, TSC22D1, TSC22D2, TSC22D4, TSEN15, TSEN2, TSEN34, TSEN54, TSFM, TSG101, TSGA10, TSHZ1, TSKU, TSLIG1,
TSLIG3A, TSLIG3B, TSLIG3C, TSN, TSNARE1, TSNAX, TSNAX-DISC1, TSNAXIP1, TSPAN10, TSPAN14, TSPAN17, TSPAN19, TSPAN31, TSPAN33, TSPAN4, TSPAN7, TSPAN9, TSPO2, TSPOAP1, TSPYL1, TSPYL2, TSPYL4, TSR1, TSR2, TSR3,
TSSC4, TSSK3, TSSK6, TST, TSTD2, TSTD3P, TTBK2, TTC1, TTC12, TTC13, TTC14, TTC16, TTC17, TTC19, TTC21A, TTC21B, TTC23, TTC27, TTC28, TTC3, TTC31, TTC32, TTC33, TTC38, TTC39A,
TTC39B, TTC39C, TTC4, TTC6, TTC7A, TTC7B, TTC9, TTC9C, TTF1, TTF2, TTI1, TTI2, TTK, TTL, TTLL1, TTLL12, TTLL13, TTLL2, TTLL4, TTLL5, TTLL6, TTPAL, TTR, TTYH1, TTYH2,
TTYH3, TUBA1B, TUBA1C, TUBA4A, TUBAL3, TUBB, TUBB2A, TUBB2B, TUBB3, TUBB4B, TUBB6, TUBD1, TUBG1, TUBG2, TUBGCP2, TUBGCP3, TUBGCP4, TUBGCP5, TUBGCP6, TUFM, TUFT1, TULP3, TULP4, TUSC2, TUT1,
TUT4, TUT7, TVP23A, TVP23B, TVP23C, TWF1, TWF2, TWIST2, TWNK, TWSG1, TXLNA, TXLNG, TXN, TXN2, TXNDC11, TXNDC12, TXNDC15, TXNDC16, TXNDC17, TXNDC2, TXNDC5, TXNDC9, TXNIP, TXNL1, TXNL4A,
TXNRD1, TXNRD2, TXNRD3, TYK2, TYMP, TYMS, TYSND1, TYW1, TYW1B, TYW2, TYW3, TYW5, TZMP1, U2AF1L4, U2AF2, U2SURP, UACA, UAP1, UAP1L1, UBA1, UBA2, UBA3, UBA5, UBA52, UBA6,
UBA7, UBAC1, UBAC2, UBALD1, UBALD2, UBAP1, UBAP2, UBAP2L, UBASH3A, UBB, UBC, UBE2A, UBE2B, UBE2C, UBE2D1, UBE2D3, UBE2D4, UBE2E1, UBE2E2, UBE2E3, UBE2F, UBE2F-SCLY, UBE2G1, UBE2G2, UBE2H,
UBE2I, UBE2J1, UBE2J2, UBE2K, UBE2L3, UBE2L6, UBE2M, UBE2N, UBE2O, UBE2Q1, UBE2Q2, UBE2R2, UBE2S, UBE2T, UBE2V1, UBE2V2, UBE2W, UBE2Z, UBE3A, UBE3B, UBE3C, UBE3D, UBE4A, UBE4B, UBFD1,
UBIAD1, UBL3, UBL4A, UBL5, UBL7, UBLCP1, UBN1, UBN2, UBOX5, UBP1, UBQLN1, UBQLN2, UBQLN4, UBR1, UBR2, UBR3, UBR4, UBR5, UBR7, UBTD1, UBTD2, UBTF, UBXN1, UBXN10, UBXN2A,
UBXN2B, UBXN4, UBXN6, UBXN7, UBXN8, UCHL3, UCHL5, UCK1, UCK2, UCKL1, UCN2, UCP2, UCP3, UEVLD, UFD1, UFL1, UFSP1, UFSP2, UGCG, UGDH, UGGT1, UGGT2, UGP2, UGT2B7, UHMK1,
UHRF1, UHRF2, UIMC1, ULBP1, ULBP2, ULK1, ULK3, UMAD1, UMPS, UNC119, UNC119B, UNC13B, UNC13D, UNC45A, UNC50, UNC5A, UNC5CL, UNC79, UNC93A, UNG, UNK, UNKL, UPF1, UPF2, UPF3A,
UPF3B, UPP1, UPP2, UPRT, UQCC1, UQCC2, UQCC3, UQCC4, UQCC5, UQCC6, UQCR10, UQCR11, UQCRB, UQCRC1, UQCRC2, UQCRH, UQCRQ, URB1, URB2, URGCP, URGCP-MRPS24, URI1, URM1, UROC1, UROD,
UROS, USB1, USE1, USF1, USF2, USF3, USO1, USP1, USP10, USP11, USP12, USP13, USP14, USP15, USP16, USP18, USP19, USP2, USP20, USP21, USP22, USP24, USP25, USP27X, USP28,
USP29, USP3, USP30, USP31, USP32, USP33, USP34, USP35, USP36, USP37, USP38, USP39, USP4, USP40, USP42, USP43, USP45, USP46, USP47, USP48, USP49, USP5, USP53, USP54, USP6NL,
USP7, USP8, USP9X, USPL1, UTP11, UTP14A, UTP15, UTP18, UTP20, UTP23, UTP25, UTP3, UTP4, UTP6, UTRN, UTS2B, UVRAG, UVSSA, UXS1, UXT, VAC14, VAMP1, VAMP2, VAMP3, VAMP4,
VAMP5, VAMP7, VAMP8, VANGL1, VAPA, VAPB, VARS1, VARS2, VASN, VASP, VAT1, VAV2, VAX2, VBP1, VCL, VCP, VCPIP1, VCPKMT, VDAC1, VDAC2, VDAC3, VEGFA, VEGFB, VEPH1, VEZF1,
VEZT, VGF, VGLL4, VIL1, VILL, VIM, VIPAS39, VIPR2, VIRMA, VKORC1, VKORC1L1, VLDLR, VMA12, VMA22, VMAC, VMO1, VMP1, VNN3P, VOPP1, VPS11, VPS13B, VPS13C, VPS13D, VPS16, VPS25,
VPS26A, VPS26B, VPS26C, VPS28, VPS29, VPS33A, VPS33B, VPS35, VPS36, VPS37A, VPS37B, VPS37C, VPS37D, VPS41, VPS45, VPS4A, VPS4B, VPS50, VPS51, VPS52, VPS53, VPS54, VPS72, VPS8, VPS9D1,
VRK1, VRK2, VRK3, VRTN, VSIG10, VSIG10L, VSNL1, VTA1, VTI1A, VTI1B, VWA1, VWA5A, VWA7, VWA8, VWC2L, VWCE, VWDE, VXN, WAC, WAPL, WARS1, WARS2, WAS, WASF1, WASF2,
WASF3, WASHC2A, WASHC2C, WASHC4, WASHC5, WASL, WBP1, WBP11, WBP1L, WBP2, WBP4, WDCP, WDFY1, WDFY2, WDFY3, WDHD1, WDPCP, WDR1, WDR11, WDR12, WDR18, WDR19, WDR20, WDR24, WDR25,
WDR26, WDR27, WDR3, WDR31, WDR33, WDR35, WDR36, WDR37, WDR4, WDR43, WDR44, WDR45, WDR45B, WDR46, WDR47, WDR48, WDR5, WDR53, WDR55, WDR59, WDR5B, WDR6, WDR62, WDR7, WDR70,
WDR73, WDR74, WDR75, WDR76, WDR77, WDR81, WDR82, WDR83, WDR83OS, WDR87, WDR89, WDR90, WDR91, WDR93, WDSUB1, WDTC1, WEE1, WFDC3, WFS1, WHAMM, WHR1, WHRN, WIPF2, WIPI1, WIPI2,
WIZ, WNK1, WNK2, WNK4, WNT1, WNT3, WNT9B, WRAP53, WRAP73, WRN, WRNIP1, WSB1, WSB2, WSCD1, WTAP, WTIP, WWC1, WWC2, WWC3, WWOX, WWP1, WWP2, WWTR1, XAB2, XBP1,
XIAP, XKR9, XPA, XPC, XPNPEP1, XPNPEP3, XPO1, XPO4, XPO5, XPO6, XPO7, XPOT, XPR1, XRCC2, XRCC3, XRCC4, XRCC5, XRCC6, XRN1, XRN2, XRRA1, XTBD1, XXYLT1, XYLB, XYLT2,
YAE1, YAF2, YAP1, YARS1, YARS2, YBEY, YBX1, YBX2, YBX3, YDJC, YEATS2, YES1, YIF1A, YIF1B, YIPF1, YIPF2, YIPF3, YIPF4, YIPF5, YIPF6, YIPF7, YJU2, YJU2B, YKT6, YLPM1,
YME1L1, YOD1, YPEL1, YPEL2, YPEL3, YPEL4, YPEL5, YRDC, YTHDC1, YTHDC2, YTHDF1, YTHDF2, YTHDF3, YWHAB, YWHAE, YWHAG, YWHAH, YWHAQ, YWHAZ, YY1, YY1AP1, ZAR1L, ZBED1, ZBED11, ZBED3,
ZBED4, ZBED5, ZBED8, ZBED8L, ZBTB1, ZBTB10, ZBTB11, ZBTB12, ZBTB14, ZBTB17, ZBTB18, ZBTB2, ZBTB20, ZBTB21, ZBTB22, ZBTB24, ZBTB25, ZBTB26, ZBTB3, ZBTB32, ZBTB33, ZBTB34, ZBTB35, ZBTB37, ZBTB39,
ZBTB4, ZBTB40, ZBTB41, ZBTB42, ZBTB43, ZBTB44, ZBTB45, ZBTB46, ZBTB47, ZBTB48, ZBTB49, ZBTB5, ZBTB6, ZBTB7A, ZBTB7B, ZBTB9, ZC2HC1A, ZC2HC1C, ZC3H10, ZC3H11D, ZC3H12A, ZC3H12C, ZC3H12D, ZC3H13, ZC3H14,
ZC3H15, ZC3H18, ZC3H3, ZC3H4, ZC3H6, ZC3H7A, ZC3H7B, ZC3H8, ZC3HAV1, ZC3HAV1L, ZC3HC1, ZCCHC10, ZCCHC14, ZCCHC17, ZCCHC2, ZCCHC24, ZCCHC3, ZCCHC4, ZCCHC7, ZCCHC8, ZCCHC9, ZCRB1, ZCWPW1, ZCWPW2, ZDHHC12,
ZDHHC14, ZDHHC16, ZDHHC17, ZDHHC18, ZDHHC2, ZDHHC20, ZDHHC21, ZDHHC23, ZDHHC24, ZDHHC3, ZDHHC4, ZDHHC5, ZDHHC6, ZDHHC7, ZDHHC8, ZDHHC9, ZEB1, ZEB2, ZER1, ZFAND1, ZFAND2A, ZFAND2B, ZFAND3, ZFAND4, ZFAND5,
ZFAND6, ZFAT, ZFHX2, ZFHX4, ZFP1, ZFP14, ZFP2, ZFP30, ZFP36, ZFP36L1, ZFP36L2, ZFP37, ZFP62, ZFP64, ZFP69, ZFP69B, ZFP82, ZFP90, ZFP91, ZFP91-CNTF, ZFPL1, ZFPM1, ZFR, ZFTA, ZFTRAF1,
ZFX, ZFYVE1, ZFYVE16, ZFYVE19, ZFYVE21, ZFYVE26, ZFYVE27, ZFYVE9, ZGRF1, ZHX1-C8orf76, ZHX2, ZHX3, ZIC1, ZIC2, ZIM2, ZKSCAN1, ZKSCAN2, ZKSCAN3, ZKSCAN5, ZKSCAN7, ZKSCAN8, ZMAT1, ZMAT2, ZMAT3, ZMAT4,
ZMAT5, ZMIZ1, ZMIZ2, ZMPSTE24, ZMYM1, ZMYM2, ZMYM3, ZMYM4, ZMYM5, ZMYM6, ZMYND12, ZMYND15, ZMYND19, ZMYND8, ZNF10, ZNF100, ZNF101, ZNF106, ZNF107, ZNF117, ZNF12, ZNF121, ZNF133, ZNF134, ZNF138,
ZNF14, ZNF140, ZNF142, ZNF143, ZNF146, ZNF148, ZNF16, ZNF160, ZNF165, ZNF169, ZNF17, ZNF174, ZNF175, ZNF18, ZNF180, ZNF181, ZNF184, ZNF189, ZNF19, ZNF195, ZNF197, ZNF2, ZNF20, ZNF200, ZNF202,
ZNF205, ZNF207, ZNF211, ZNF212, ZNF213, ZNF214, ZNF215, ZNF217, ZNF219, ZNF221, ZNF224, ZNF226, ZNF227, ZNF23, ZNF230, ZNF233, ZNF234, ZNF235, ZNF236, ZNF24, ZNF248, ZNF250, ZNF251, ZNF253, ZNF254,
ZNF256, ZNF26, ZNF260, ZNF263, ZNF264, ZNF266, ZNF267, ZNF268, ZNF273, ZNF274, ZNF275, ZNF276, ZNF277, ZNF28, ZNF280A, ZNF280C, ZNF280D, ZNF281, ZNF282, ZNF283, ZNF284, ZNF285, ZNF286A, ZNF292, ZNF296,
ZNF3, ZNF30, ZNF300, ZNF304, ZNF316, ZNF317, ZNF318, ZNF319, ZNF320, ZNF321P, ZNF322, ZNF324, ZNF324B, ZNF326, ZNF329, ZNF331, ZNF333, ZNF335, ZNF337, ZNF33B, ZNF34, ZNF341, ZNF343, ZNF346, ZNF347,
ZNF35, ZNF350, ZNF354A, ZNF354B, ZNF358, ZNF362, ZNF366, ZNF367, ZNF383, ZNF384, ZNF385A, ZNF385B, ZNF391, ZNF394, ZNF395, ZNF396, ZNF397, ZNF398, ZNF404, ZNF407, ZNF408, ZNF41, ZNF410, ZNF414, ZNF417,
ZNF419, ZNF423, ZNF425, ZNF426, ZNF428, ZNF429, ZNF43, ZNF430, ZNF431, ZNF432, ZNF433, ZNF436, ZNF438, ZNF44, ZNF440, ZNF442, ZNF443, ZNF444, ZNF445, ZNF446, ZNF449, ZNF45, ZNF451, ZNF460, ZNF461,
ZNF468, ZNF473, ZNF48, ZNF480, ZNF484, ZNF485, ZNF487, ZNF488, ZNF490, ZNF493, ZNF496, ZNF497, ZNF500, ZNF501, ZNF503, ZNF507, ZNF510, ZNF511, ZNF511-PRAP1, ZNF512, ZNF512B, ZNF513, ZNF514, ZNF516, ZNF517,
ZNF518A, ZNF521, ZNF524, ZNF525, ZNF526, ZNF527, ZNF529, ZNF536, ZNF540, ZNF543, ZNF544, ZNF546, ZNF547, ZNF548, ZNF549, ZNF550, ZNF552, ZNF555, ZNF556, ZNF557, ZNF558, ZNF561, ZNF562, ZNF563, ZNF564,
ZNF565, ZNF566, ZNF567, ZNF569, ZNF570, ZNF571, ZNF572, ZNF573, ZNF574, ZNF576, ZNF577, ZNF579, ZNF580, ZNF581, ZNF584, ZNF585A, ZNF585B, ZNF586, ZNF587, ZNF587B, ZNF589, ZNF592, ZNF593, ZNF595, ZNF596,
ZNF597, ZNF598, ZNF599, ZNF600, ZNF606, ZNF607, ZNF608, ZNF609, ZNF610, ZNF615, ZNF616, ZNF621, ZNF622, ZNF623, ZNF625, ZNF625-ZNF20, ZNF626, ZNF627, ZNF628, ZNF629, ZNF638, ZNF639, ZNF641, ZNF644, ZNF646,
ZNF649, ZNF652, ZNF653, ZNF654, ZNF655, ZNF668, ZNF669, ZNF670, ZNF670-ZNF695, ZNF672, ZNF674, ZNF675, ZNF678, ZNF680, ZNF681, ZNF682, ZNF684, ZNF687, ZNF688, ZNF689, ZNF69, ZNF691, ZNF692, ZNF696, ZNF697,
ZNF7, ZNF70, ZNF700, ZNF701, ZNF703, ZNF704, ZNF706, ZNF707, ZNF708, ZNF709, ZNF71, ZNF710, ZNF711, ZNF713, ZNF714, ZNF721, ZNF74, ZNF740, ZNF746, ZNF747, ZNF749, ZNF75A, ZNF75D, ZNF76, ZNF761,
ZNF764, ZNF765, ZNF766, ZNF768, ZNF77, ZNF770, ZNF771, ZNF772, ZNF773, ZNF775, ZNF776, ZNF778, ZNF780A, ZNF780B, ZNF781, ZNF782, ZNF783, ZNF784, ZNF786, ZNF787, ZNF788P, ZNF789, ZNF79, ZNF791, ZNF792,
ZNF799, ZNF8, ZNF800, ZNF805, ZNF81, ZNF813, ZNF816, ZNF821, ZNF823, ZNF827, ZNF83, ZNF830, ZNF836, ZNF837, ZNF839, ZNF841, ZNF843, ZNF844, ZNF845, ZNF846, ZNF852, ZNF853, ZNF860, ZNF862, ZNF865,
ZNF875, ZNF878, ZNF891, ZNF90, ZNF91, ZNF92, ZNF93, ZNFX1, ZNHIT1, ZNHIT2, ZNHIT3, ZNHIT6, ZNRD2, ZNRF1, ZNRF2, ZNRF3, ZPR1, ZRANB2, ZRANB3, ZRSR2, ZSCAN10, ZSCAN12, ZSCAN16, ZSCAN2, ZSCAN20,
ZSCAN21, ZSCAN25, ZSCAN26, ZSCAN29, ZSCAN31, ZSCAN32, ZSCAN5A, ZSCAN9, ZSWIM1, ZSWIM2, ZSWIM3, ZSWIM4, ZSWIM6, ZSWIM7, ZSWIM8, ZSWIM9, ZUP1, ZWILCH, ZWINT, ZXDC, ZYG11B, ZYX, ZZEF1, ZZZ3

Transcription factor: CEBPD (CCAAT enhancer binding protein delta)
